cytosine deaminase activity
Schizosaccharomyces pombe, Gene Ontology annotations

Catalysis of the reaction: cytosine + H2O = uracil + NH4+.

Identifier: GO:0004131
Parent terms: is a hydrolase activity, acting on carbon-nitrogen (but not peptide) bonds, in cyclic amidines; is a deaminase activity
Aspect: molecular function
Evidence codes: IEA electronic annotation; ISO sequence orthology; ISS sequence or structural similarity

Genes annotated directly (1):
- SPOM_SPCC965.14C (cytosine deaminase): enables, IEA; ISO; ISS
